# elderly

Organism: Homo sapiens
Source: Harmonizome dataset GeneRIF Biological Term Annotations
Set type: biological term
Association: gene-biological term associations from literature-supported statements describing functions of genes
Measurement: association by literature curation

Genes (263):
ABCB1, ABCG2, ABL1, ACE, ACTN3, ADIPOQ, ADM, ADRB2, AFP, AGTR1, AHSG, AICDA, AKTIP, ALDH2, APOA1, APOA4, APOA5, APOB, APOE, APP, AQP4, AR, ARMS2, ATP10D, ATP1A2,
AVP, BCL2, BDKRB2, BDNF, BGLAP, BMP2, BRAF, C9orf72, CASR, CAT, CCL2, CCR7, CD14, CD27, CD28, CD4, CD68, CD8A, CETP, CFH, CFLAR, CHIT1, CIITA, CLEC16A, COL18A1,
COL1A1, COL1A2, COMT, COX7A1, CREBBP, CRP, CST3, CTSS, CXCL5, CXCL8, CXCR4, CYP19A1, CYP1A1, CYP27B1, CYP2B6, CYP2C19, CYP2C9, CYP2D6, DBH, DCN, DDAH1, DIO1, DIO2, DKK3, DUSP4,
DUSP6, EDN1, EGFR, ERCC1, ERCC2, ESR1, ESR2, F10, F12, F2, F7, F8, FABP2, FAS, FCGR3B, FGF23, FLG, FLT3, FMR1, FNDC5, FOXP3, GCG, GDF15, GDF5, GH1,
GHRL, GLA, GNAI2, GNB1, GNB3, GPT, GRK2, GRM7, GRN, GSTM1, GSTP1, GSTT1, GYS1, HBA1, HFE, HGF, HIF1A, HLA-DRB1, HMOX1, HSD11B1, HSD11B2, HSPA1A, HSPA4, HSPB1, HTR2A,
HTR2C, HTRA1, ICAM1, IFNG, IGF1, IGFBP1, IGFBP2, IGFBP3, IL10, IL17RA, IL18, IL1A, IL1B, IL2, IL2RA, IL4, IL6, IL6ST, INSIG2, IRS2, ITGB1, ITGB3, IVL, JAK2, KIF6,
KL, KNG1, KRAS, LAMA5, LCT, LDHA, LEP, LEPR, LGALS3, LMNA, LPA, LPL, LRRK2, LTA, LTF, MAPT, MGMT, MGP, MIF, MIR499A, MLH1, MME, MMP9, MRC1, MSH3,
MTHFR, MTOR, MTR, NF2, NGF, NOS3, NOTCH3, NPM1, NPPA, NPPB, NPY2R, NR3C1, NRAS, OLR1, OPRD1, PDYN, PIK3CA, PIK3R1, PLA2G7, PLAUR, PON1, PPARG, PPARGC1A, PRKCD, PRKCZ,
PTGS1, PTGS2, PTH, PTPRC, RBP4, RDH5, RETN, RPS6KB1, RXRB, S100A9, S100B, SELE, SERPINA12, SERPINA13P, SERPINE1, SIRT1, SIRT2, SLC19A1, SLC1A3, SLC22A5, SLC2A4, SLC6A4, SLCO1B1, SOD1, SOD2,
SORL1, SOST, SP1, SRD5A2, SULT1A1, TACR3, TARDBP, TAS2R50, TCF7L2, TFPI, TGFB1, TGFBR2, TIMP1, TIMP2, TNF, TNFRSF11B, TNFRSF1A, TNFRSF1B, TNFSF11, TNNI3, TNNT1, TNNT2, TOMM40, TP53, TPH1,
TSHR, TTR, UCP1, UGT2B17, UNC93B1, VAMP8, VDR, VEGFA, VIPR1, VWF, WWC1, XPC, XRCC1
